Set: MP:0004930 small epididymis
Species: Mus musculus
Database: Enrichr library MGI Mammalian Phenotype 2017
Set type: genes associated with a phenotype

Genes (14):
Adgrg2, Aff4, Cip2a, Fancl, Fshr, Gnrhr, Hmga1, Itpr1, Kiss1r, Lhb, Lhcgr, Nhlh2, Pax8, Rln1
